Transcription factor: DMC1 (DNA meiotic recombinase 1) (part 1 of 2)
Species: Homo sapiens
Database: TFLink, small- and large-scale evidence

Targets (3929):
BIN2, GATAD2A, AGPAT3, IDUA, ELANE, PLEKHA2, MPG, ZNF12, PITPNC1, FRMD3, NDUFA10, ATRIP, ADAMTS14, AMZ2, SH2D7, LAMP1, USP46, TTLL3, PHLPP2, NR2F2, PGAM5, AMIGO1, MED13L, ARAP1, INPP5F,
NCKIPSD, OSBPL1A, CHML, TENT4A, SMAD3, SCAF8, ZNF516, TNRC6A, LRRC8B, NLRP3, R3HDM2, PLEKHG1, DENND2B, PRKAR1B, LBR, RTEL1-TNFRSF6B, CORO1C, TOLLIP, PTPRB, ME1, SPR, HOMER1, CAMKK1, CERS6, ARHGEF4,
NALCN, ADGRB3, BCL2L11, TAFAZZIN, CLPTM1L, SLC27A4, SELPLG, DCLK1, KMT5B, PGD, CARINH, RHOT1, PNMA6E, NUP188, ZNF821, SPTSSA, CCDC40, SPHK1, USP6NL, RAP2A, ARHGAP5, PTGES3L, PLCXD1, SLC35B2, WNT5A,
VGLL3, LRRFIP1, TELO2, EPN1, ZBTB24, ZNF423, CBFB, TMCO4, ENTPD4, MAST3, LRRC3B, RASGRF2, DCX, CRACR2A, NUBP2, RASGEF1B, KIF21B, ZBTB7C, FOXO1, DNMT3A, PRKCZ, TMEM219, GPR176, TG, FZD4,
ADGRA3, TMCC2, ZC3H12A, ARHGEF40, OTUD7A, ABCC11, RNF215, ALDH1L2, CATSPERQ, AP3D1, DCK, MYRIP, C1orf159, CCDC71, DLX4, BEGAIN, TLE4, TSC22D1, LIMS2, SLC39A13, NMUR1, MT3, MLNR, EXOC3L4, COBLL1,
OTOS, ZFAND5, ERRFI1, INAFM2, POLD3, SMCO4, SLC7A10, PPIF, SFRP5, CSNK2A2, ZNF804A, ZNF318, CNOT6, CHRNA4, SIAH2, YBX2, KDELR3, ODAD2, CELF1, CDCA7, TMEM239, CALM3, KLHL22, ZNF276, DAGLA,
LRBA, RELT, DNAJC6, NSG1, MAP2K4, TMEM250, MAN1A2, ASB18, RYR3, MXD4, RBM38, NPPA, CTAGE1, NFRKB, PAQR8, RAB3IL1, SH3RF3, CATSPERE, SLC2A8, ZNF319, SUMO3, EIF3B, SLC47A1, CPNE2, RIN1,
SH3RF2, ZSWIM7, ZNF365, HGS, SKAP1, NEU4, MBOAT2, KANSL1, PLPP6, GDF10, PHF12, DMRT3, PIGP, CX3CR1, KCNMA1, BAX, ALG1, SPSB3, CPNE7, MAN1C1, KCTD6, ARHGAP23, NRXN1, ROCK2, PRDM2,
GRAMD1A, AKAP7, DNASE1L1, TRIM65, ADAP2, KCTD17, DTD1, CRIP2, FOXJ2, SIRT1, TXNDC11, OPRL1, SRRM1, ACBD6, FAM241B, LGI2, ACAD9, CAPN12, EPHB6, ULK3, RCC1L, TRERF1, ADAMTS2, CAMK4, ITGB3,
UBE2F, PXMP2, LAMA1, ZNF664, TES, NPHP3, DGKZ, FAM120B, RGMA, ADD2, EI24, TEX52, ROGDI, MMP2, EP400, DCDC2C, ZDHHC24, COPZ2, UNC5B, SHANK2, MRPL20, GNAI1, ZBTB7A, SRPK3, NRF1,
IQSEC3, DRD4, MAP3K9, ARMC10, FBXL2, ATP2B1, KLC1, FLT3, PEX5L, PXDNL, FOXN4, PON2, PPIB, MLLT1, ATN1, HMGA1, STK35, UBE2N, AJAP1, TNFRSF18, ARSD, TRMT61A, TBL3, KCNK13, UHRF2,
TEX38, DOCK3, ATP11B, GAREM1, ZFPM2, DENND3, EDDM13, NEMF, FOXO6, MSANTD1, FAM174C, DNPEP, FAM171A2, ACTB, DNAAF5, TPRN, CRYZL1, AMIGO2, SLC16A6, AK7, ITIH5, TATDN2, UBE2Q2, PHKA2, C2orf92,
FBXO34, TNNI1, NAP1L4, RNF44, KIFC2, CBLN2, PASK, ADGRE3, SCT, CCNE1, NMU, QDPR, WIPF3, SPCS1, SNCAIP, FBXL17, TIRAP, HIC1, FAAP20, UBE2E3, PTK7, ELMO1, IRX2, ZNF445, CBFA2T2,
NKX1-1, CPAMD8, DGKQ, ITIH3, MYO9A, ADGRB2, LMNB2, ABCA10, MAF, PCGF3, CDC14B, FGF20, MAML1, PAX2, POLE4, PLEKHO1, GABRE, RCBTB1, PIK3R1, SPIRE1, SHARPIN, ARHGAP44, TRPC1, ELOA, CHFR,
BRSK2, DPYS, PAQR9, NDNF, LPCAT4, FECH, IGF1R, FAM114A1, TARBP1, NKPD1, RAB6A, PRKAR1A, USP43, MAPK13, GLI2, ATP6V1A, HGSNAT, ZMYND19, XPO7, SEPTIN11, LSM14A, SOWAHA, MIER3, ANGPTL6, RAB6B,
RTN1, HAGH, CTTNBP2, ZBTB25, GFER, REEP2, CUL4A, CCDC194, EFNA5, LRRC8C, TFDP1, TULP3, CDHR5, CHRAC1, TMEM132D, PRKD3, CHRM3, AOPEP, RABGGTA, CDC20B, HS1BP3, DNAJC25, GLUD1, PRKCA, FBXL13,
TMBIM6, GLS, TRIM24, SIRT7, ERI3, PI4K2B, SRC, RCL1, CEP19, NFKBIA, P4HTM, TNRC6B, SNAP29, C17orf58, JAG2, KCNJ11, BCOR, DTNA, LRP11, UBQLN4, MYO1C, VAX2, WDR43, SHOX, PDE7A,
ADAM33, ZNF511-PRAP1, MET, ARFGAP3, DUSP15, PALS2, ALDH1A3, EFR3B, AGBL4, NR1D2, EIF4E3, SPATA20, FOXP4, POLR1D, ENTPD2, ZNF852, HJURP, XRCC3, STK10, FGF17, CHGA, CAB39L, FAM149B1, PFKP, PFN2,
MTA3, EPS15L1, CNTFR, RCOR2, AP2A2, ST7L, SLC6A12, SYNJ2, SMYD4, IL17RD, LBH, RNF166, TSPAN32, RPS6KA1, C8orf82, CMPK2, TMEM61, CPM, IMPA2, MVB12B, PTP4A3, CDC42BPG, GPD1L, SLC16A8, BCL7C,
TYRO3, PAQR4, CARS2, ABCA3, PAK2, NPFFR1, ZFHX3, MAP4K5, IPO5, AGO3, BCL7B, SMPD2, LRRC42, CACNA2D2, ARIH1, KIAA2013, PPP2CB, SCN4B, GRTP1, MMP1, FHL3, CPD, SLC26A1, MBTPS1, LZTS3,
ARID1A, EXTL3, ANKRD17, BRD4, GCLM, SPIN2A, IFT140, NT5C2, ADIPOR1, FBLN2, PKDCC, UBE2Q1, CRPPA, PIPOX, AGXT2, ANO2, PLPP4, MAFA, CACNA2D1, SLC38A8, SSX2IP, USP3, PMPCA, PLXND1, ST3GAL3,
RFX2, RPH3AL, ZNF793, PLXNB2, TRIM11, FASN, SDHB, TMEM184A, NLGN4X, HGD, PLD5, ALG9, PPP1R35, NRBP2, FOXA1, TSPAN10, RPA1, NYAP1, TNNT1, PCDH1, GIPC3, MORC3, CLCN7, DENND2A, CASD1,
KCTD20, FGFR1, SURF4, HDAC11, GALC, ZGPAT, NYNRIN, GRAMD4, KCNK9, CUL1, POGLUT3, HDGFL2, CSRNP1, GRN, EP400P1, METRNL, ARC, REEP5, MIDN, ATXN2, SH3GL1, ADAMTSL5, DSCAML1, TMEM120A, ERBB4,
MGLL, WRAP73, GDPD5, IL20RA, DPYSL2, CYP46A1, LYRM9, CLDN2, C1QL3, CASTOR3P, B4GALNT4, MCOLN1, PSME1, PCYOX1L, SYT3, FOXD3, COA8, NKAIN4, ADORA2A, NKD2, TMEM201, MAPK1IP1L, SERPINE2, THAP4, SYNC,
TPO, NAA25, NOXO1, RAD21, TPD52L2, DNMT3B, FMNL3, RNF19A, RIMKLB, SOWAHC, WIZ, PSME2, CAB39, LRP2BP, GXYLT1, PEDS1, FBN2, MRAP2, GNAS, DRAP1, FARP1, ARID3C, CPXM2, TRADD, TMEM59L,
ASPSCR1, PRDM6, SEPTIN4, REPS1, PTGER3, CD164, KLHL29, SERPINB6, CARMIL3, RASL10A, HOXD1, PPP2R5C, IGHJ4, IL17RC, ORAI1, TNIP3, NDUFS7, ST14, KHNYN, SH3GLB2, FAM78A, TOP2B, MYO6, PLSCR4, TIPARP,
ARMC9, GNAQ, GCA, ETV5, CYP26B1, SQSTM1, DPF3, CACNG4, TPRA1, HNRNPD, IGHV6-1, TRIM33, RNF24, SRCIN1, CMIP, SAMD4B, ALDH5A1, ESRRG, DPP9, HRK, ANKRD11, ADCY5, UNKL, CHTF18, TBCD,
B3GALNT1, LRRC63, PRR36, TST, UBE2I, ADAM15, RAMP1, POLN, SUN2, OSTM1, PODNL1, SOX1, CAMSAP3, IGHJ1, FZD5, PCBD2, TBC1D14, UHRF1, SLC4A7, HRH1, TMEM44, FTCDNL1, NEMP2, H2AZ2, B3GALT4,
SPSB4, TIGD3, SHOX2, SNTG2, CCDC68, ESYT2, KIAA1671, DIO2, NFIX, EEPD1, ANAPC2, SLC6A19, RBM24, PARP6, SF1, PDE10A, BCAP29, USP7, ZNF280C, PHLDA3, TRAF5, CMTM3, RAB31, MAPKAPK5, CIBAR1,
BLTP3A, CALM1, GALNT11, GRIN1, FUNDC2, FKBP10, DCBLD2, MSN, ZNF518B, ATL2, UBP1, PRR5-ARHGAP8, CTNND2, RUFY1, STUB1, TRAP1, LMO4, TRPV6, PIM3, SAMD13, PCSK7, TEX9, ZNF398, POLG, RHPN1,
PAH, CERS2, NPAS1, KCNQ1, CATSPER2, MACROH2A1, ATF1, MAST2, SLC7A2, RETREG2, MEF2D, DNAJC5, TRABD, NOG, NDRG1, KCNG3, AGRN, BTBD7, RMDN1, ZNF598, CES1, CTSO, SKIL, EPAS1, BRCC3,
RAI1, RNF103, ACAP3, MAPK12, GLRB, ETV3, PDS5B, DLG1, MLLT10, AGO2, PDE5A, B3GALT6, CORO2A, COL18A1, TSPAN6, GORASP1, PNMA5, ZSCAN1, CDS2, SLC19A1, URGCP-MRPS24, LMO1, IGHJ3, PARP1, STEEP1,
TMEM175, LHFPL4, TTC24, KLLN, HIP1R, VAV3, WHRN, PXT1, URB2, F8, TEDC2, ELAVL2, NGEF, PER3, LRP4, GPT2, GNAO1, PPP1R16A, MIB2, LRPPRC, RHEB, SBK2, NDOR1, RHOBTB1, MYBBP1A,
TNIP2, SMARCC1, REL, BEND3, KATNB1, NUP210, IQANK1, CDHR3, KCTD5, DUSP10, LAMC3, OPN3, KIF3B, SMIM43, COMMD3-BMI1, SMNDC1, TMEM266, KRTAP10-6, FANCC, VPS54, SLC9A1, ERICH3, ESPNL, TMEM64, CTDSP1,
PIAS3, MGAT4A, TSPAN5, USP44, TJP1, RRP1, BRI3BP, NUDT14, COL5A1, TDRD9, SCML2, KMT2D, E2F5, SYN1, CD276, THSD4, SHLD2, TMEM132E, SCUBE2, GNPTG, CSF1, TBC1D2B, TSR3, B4GALT5, ARL2BP,
PARVB, CAPRIN2, XBP1, DNM2, PIP5K1C, IDH3A, AZIN1, GPAT4, HEXD, PODXL, PIK3CB, SH3BP4, FUBP3, AHRR, ADCY4, HSBP1L1, NPL, SHB, PRDM5, CORO1A, NAA10, TMC7, DUS1L, CASKIN2, ALDH7A1,
INPPL1, MAPK8IP1, RGS19, VSIG10L, DHRS12, KLK2, NGFR, CDK2AP1, MKI67, MGAT4B, SSTR5, RASGEF1A, PDXK, KRT10, LAMTOR2, UPP2, KIF3A, RP9, HDGF, UPF1, PSMG2, PALM2AKAP2, KLF13, SRSF2, SYNE2,
CCN1, PUS1, CSGALNACT1, COL19A1, CES5A, NPTXR, DERPC, RSRC1, CYP1B1, GUCA2A, DACT1, MAGEA11, BLTP2, VBP1, LRIG3, HES5, PNCK, NIPSNAP2, AKT1, LCN9, BCAS4, SPTBN4, ACSL3, MYB, SLC22A23,
PAPPA, NOD2, SMAGP, HOXA4, PRKAG2, CD47, ABCG1, KANK2, TMEM129, ZSCAN5A, MICALL2, ZNF584, PTBP2, AMMECR1, LRRC20, TMEM114, PRICKLE1, CDT1, S100A10, CRACD, AFAP1L2, TM9SF3, PRR35, DNAJC11, CIZ1,
KLF2, SLCO2A1, SIX5, IFNGR2, RBFOX2, NDST3, ZNF711, DAG1, CTNNB1, RASL12, KANK3, LRP12, MLPH, EML1, PRIMPOL, SLC39A10, MIOX, PLEC, RBM26, GUK1, LARP1B, RBM5, GRAMD1B, FAM204A, PLAGL1,
WDR1, ZBTB4, SESN1, PKIA, ZNF768, GAS2L1, SETD2, UNC119B, PLD6, FNDC4, TCEA2, TTBK1, RAC1, FAM89A, LRRC4B, PCDH17, MROH1, NACAD, KIF1A, SLC25A15, FAM110C, NT5DC2, LSM12, FLOT2, FSTL3,
PRKACG, IGFBP2, TOX2, VPS26A, TK2, LEPR, XPO6, REEP6, UBE2D3, MGAT5B, CARMIL2, VANGL1, DNAJB11, UBXN2A, KHDC1, TOX3, NPTX1, DAAM2, C7orf25, GALNT1, ZNF496, LRFN2, FGF13, HS6ST1, TRAM2,
ZCCHC24, ARHGAP4, ELAC1, PSD3, ALG12, KAZALD1, ATP9B, BEND6, DAP, CERK, ANTXR2, ERC1, D2HGDH, SORT1, SLC46A1, SSBP3, RTF1, VPS37C, CAV1, RNF167, ZNF362, CEBPA, CYGB, AP5B1, PPFIA1,
DDHD1, ECEL1, CREG2, KCNC1, CTSZ, PEX11G, PUSL1, ADGRL3, PCNX2, STARD7, CCNJ, SATB1, CPLX1, SAMD5, KLHDC2, FAM81A, RNPEPL1, SH3PXD2B, ROR2, ATP13A1, HDAC5, OSGIN2, XPNPEP2, SMURF2, UBE3A,
DPH7, GPR143, MACO1, PCDH7, ARID3A, TRPM7, TBCCD1, NDUFA11, PKNOX2, PSMG3, GAS1, KIRREL3, RAPH1, LHPP, B3GNT4, CLU, CHAMP1, KLHL17, AFF1, MAP3K15, PIGG, C4orf36, ZFYVE9, FAM135B, TCF7L2,
UBE2F-SCLY, TREX1, NAV2, GPR75, NFATC1, TCF12, HSP90AA1, EPM2A, UBL4A, ENTPD5, DAPK2, ING2, MKNK2, OSBPL5, PTGES2, RRP8, RASAL3, PARP16, MNX1, PISD, SPTB, GTPBP1, ZNF7, TNFRSF11A, C3orf70,
IFITM10, HIF3A, LUZP1, HMGN5, CAMSAP2, MAPKAPK2, UTS2B, IFI27, ADGRL1, TTPA, XPO4, CYB561, GATA5, MIPOL1, ANO10, ADNP2, GOLGA8B, GDF11, SLC30A3, FAM199X, SLC24A4, ACBD4, AMELY, ADCY1, SUGP2,
UBE2J2, SYNE4, BZW2, YY1, LRP6, OTUD1, LCE1B, CHD5, TMEM54, PLEKHH1, SERP2, UQCC5, RELA, TMEM171, VDAC1, LMO7, RPS19, SLC1A1, LONRF1, RIMS1, YRDC, BTK, ANKRD13D, POGK, PKMYT1,
SGK2, GNB1, CHST11, NFIC, UBA5, GPCPD1, HBB, ATP10A, GJA3, PDK3, TET3, PHETA1, SMARCD2, EPHX1, KLC3, CLIP1, ITLN2, NELFB, PARP8, HDIP1, URI1, TANGO2, NANOS1, NEO1, NPAS3,
ZNF697, MBD3, TLN1, NME4, CHST12, TMEM233, RBPMS, UCK1, GVQW3, MOCOS, CIITA, GHRL, ATPAF2, MZT2B, NXPH3, SLC39A14, ECE1, CDC42, CACNA2D4, RNF145, SLC4A4, HOXD11, PCARE, COBL, ITPRIPL2,
PLA2G4E, ATP2A2, SERPINB9, DAPK3, GPR27, SOX21, POFUT2, GBX2, NARF, SUV39H2, TBX22, RCAN2, RET, MTURN, CIB2, FKBP9, TSPAN11, PBX4, IGHJ2, PDPK1, PLEKHJ1, SLC25A40, WSCD1, BSN, SUOX,
RASIP1, SLC52A2, SEPHS1, RBKS, DNAJC21, USP13, BRPF3, VASH1, CXCL16, CACNG6, NIPAL2, SNX5, MARCHF2, FERMT1, NASP, SNX8, ZNF354B, STX1A, FBXL5, TTC13, DPYSL4, INTS6, H1-0, VMAC, CCDC85C,
PINK1, MICAL2, POLR3C, FKBP4, AMZ1, IPMK, PANK3, SH3RF1, CD302, EVA1B, FAM131B, ANKRD9, LIMD2, MYL3, SCARA3, ITGA3, ENAM, RCAN1, OSBP2, ZDHHC5, KRTAP5-6, CHMP3, TRAPPC2L, PTP4A2, ZNF623,
ADCYAP1, RBPJ, PAM, TMC6, PSKH1, SLC16A3, TBC1D24, WDTC1, SNX29, PXDN, MBTD1, ITPK1, ATG16L2, PPP1R3G, USP2, SRSF4, LMF2, OXSR1, NDUFAF8, ZMIZ1, GSR, SLC25A25, LMNB1, ZNF609, KCTD18,
TFAP2A, CHD8, CELSR1, SFT2D2, PXK, NCOA2, PRXL2C, COMMD7, TAB2, TMPO, PCGF5, FADS1, JPT2, PTBP1, COQ8B, AMPD3, VKORC1L1, ENOSF1, VPS26B, HEG1, TRIM31, SMAD7, IL1RAPL2, FHL2, TLK2,
SLCO5A1, C14orf93, NRIP1, FBLN1, LRRC7, TMEM255B, PCNA, NHSL1, STK24, RSPO3, PDIA2, EPHA6, GPR137B, BTBD3, LENG8, STC2, SFXN1, NEBL, MTERF2, ZFTRAF1, ADAMTS19, HMGB2, ZYX, TIAM1, NNT,
ADM2, BBOF1, CPSF7, GALNS, ITPKA, GALNT12, TP73, CSPG5, FAM47E, TMEM170B, SLC36A4, GPC5, TNS3, SCAMP5, LPAR3, DLGAP1, FOXP1, GREM1, SCN1B, BRD3, SEMA4C, GFRA2, CTPS2, CAMKK2, OPCML,
NAMPT, QTMAN, PPP1R17, SERPINB1, SEL1L2, WNT9A, VLDLR, CTPS1, COLGALT1, MPPE1, PLCL2, PRKAR2A, TRIO, CHIC2, EGFR, B3GLCT, FFAR2, TENM3, MAPT, NKAIN2, TSC2, CBARP, FADS3, COP1, STUM,
BAALC, SNED1, NAGPA, ZNF639, GSE1, THUMPD2, IGSF11, COQ10A, CASQ1, SLC25A29, SNX30, MTUS2, UBALD1, RNF157, ZFP42, MPC1, PHF24, RASD2, DIPK1C, SAMD10, MAN1B1, ADAM10, CT62, TJP2, INPP5A,
SAMD11, LUC7L3, DIP2A, DENND6A, KAT6B, SIGLEC15, PIK3R2, CAMK2N1, IRGC, JMJD1C, DRC4, LMNTD2, PTDSS2, WIPF1, RADIL, CAPN7, CRYBG3, RRAGC, FBXL8, MFSD11, ARFRP1, EGR1, ADAM28, ARL5A, COL11A2,
NR1H2, LGALSL, ABHD12, FBH1, KCTD3, HMGB1, TAF1C, DEK, HDHD5, SLCO4A1, MYH3, CCM2L, EBF4, CORO2B, PAX1, MYL11, FAM131C, LRFN4, GNB2, ZBTB12, CLDN23, SYN3, CNTNAP2, PATZ1, SATB2,
GALNT17, TSPAN33, TGM1, PRKAR2B, TMEM263, ISOC1, RPL7, LFNG, SLC6A20, SMAD4, TSR1, PTCH1, ARHGAP20, NRG1, APOO, ACTR3B, HIPK1, ANTKMT, RNF2, FBN3, CDC25B, SETD5, FGFR2, RBM17, GDI1,
CCNY, CHPT1, CDKL1, RASGRP1, SLC35G5, USP12, SCUBE1, PITX1, MCM3AP, EPHA8, RNF216, NPEPL1, OSBPL6, MSI1, PLAG1, MCRIP2, TLK1, PTPN21, STIM2, DONSON, KRT10-AS1, SSUH2, PACS1, FNDC3A, SEPTIN9,
FOXF1, RIMS2, KANK1, DIPK1B, SLC16A1, AXIN2, TMEM130, PARVG, RASGRF1, FOXO3, TRIM39, CBFA2T3, ING5, WDR18, ANKRD40, FLYWCH1, TRNP1, CHST13, ANKRD65, GSX2, NFKBIZ, KCTD8, VCX2, RTN4, MAGEC3,
NOS1AP, SLC9A7, ZNF521, TRMT1, MYRF, ARRB2, TBK1, PYGO1, TTC28, KLC2, CAV3, IFT88, SLC15A4, PTPRN2, AMER3, TBC1D20, SENP3, SCRT2, USP24, GNPTAB, SSB, HP1BP3, TESMIN, TAF5L, EZH2,
MIOS, DUSP28, RNF152, VAPB, PHF21A, ARHGAP24, PALLD, SNAI3, ITIH4, SEMA3F, SORCS3, ADCYAP1R1, ATE1, RSBN1L, TAFA4, LIMA1, ARHGAP22, GMNC, CASK, NFIB, TTLL5, P4HA2, ZZZ3, MCF2L, GALT,
SUSD4, NRG3, PEX10, KCNIP1, KCNK10, PTMA, MBNL3, EDF1, RNFT2, JADE3, PDLIM1, AGAP3, TM6SF1, ATRN, NETO2, DNAJC25-GNG10, FAM78B, CDV3, SAMD4A, DHRS13, ENTPD8, OPLAH, C8orf34, HIVEP2, CYP27C1,
MPDZ, UBN1, TBXAS1, ANKS1B, UBC, PLEKHG2, DCXR, ECD, SPIN1, TMTC4, WRN, RAB40B, PWWP3A, CHODL, CAMK2D, GSDMD, GKAP1, TFEB, LMTK1, PRKG2, ADGRG6, OVCH1, TM2D3, CWH43, PGAP6,
BMI1, SNX18, FBXO33, TSPAN9, HK3, ITGB3BP, RNF213, ZDHHC11, HDAC2, EXO1, WSCD2, HOMER3, TMEM38A, GPR3, ESPN, MAP4K3, ATG4B, SP7, DCLK3, ADGRA2, ZNF713, RPS6KA2, PKD1, FKBP8, MSANTD3,
TINCR, RALGAPA2, ZBTB42, MBD5, CRACR2B, TBX1, HSPA12A, TRIM8, GCN1, BMP7, YPEL2, BCAR3, USP10, DTNBP1, KLHL32, PANK2, ROR1, CHST10, CNPPD1, CISD2, CYRIB, GPM6B, ZNF84, HRAS, PRKAB2,
PCSK4, ARMH3, ENO1, DST, KCNS2, NETO1, ELAPOR2, ARHGEF37, LIMS1, MAPK8IP3, DIRAS1, GRID1, IL15RA, ITGB8, OTULINL, MARK1, TOP1MT, SGSM2, IGHV4-4, PRPSAP1, EIF4H, TMEM132C, GNAZ, SAP25, PAQR3,
KYAT1, ZNF275, PHACTR3, KMT2A, ATP8A2, UTP4, SLC37A2, ANK1, ARAP3, PREX1, HP, GPR137C, CHRNA3, FAM89B, IDH2, NSD2, NXN, HPCAL1, ARHGEF28, PPFIA4, ADA, IL3, DIS3L2, TMEM179B, P3H3,
OR2M2, GPX4, AGTR1, SLC27A1, LIN7B, NFAT5, SLC25A47, AUTS2, DGCR8, KCNAB1, ERMARD, ARHGAP18, HNRNPL, ARHGDIG, ATXN10, TLCD4, KRT74, BPNT2, CPLANE1, RAB5IF, SLC25A22, RCOR1, ZDHHC11B, NR2C2, STX16,
IGLV3-22, AGTPBP1, RNF214, RCN2, RAP1GAP2, RSAD1, RAB40C, ATL1, SORBS3, SCN5A, GPR161, ZNF581, PODXL2, ALOX12, PDS5A, WNT6, KEAP1, SMIM17, MXRA7, SOCS3, CAPN10, CGNL1, CCDC136, ZDHHC18, FANK1,
BPTF, PLEKHG6, USP35, OVGP1, USP26, GCLC, ASAP2, BTBD9, DLK1, LSG1, CREM, SEPSECS, SLITRK4, IGLV3-10, C1orf122, PPM1G, STK11, AKAP5, PRELID1, PGAP1, OPN1LW, RAP1B, AP1S3, C1QL1, ANP32A,
RRAD, PTPRZ1, LGR4, MZT2A, ZNFX1, PTPRF, CFAP99, SLC2A4RG, CNTN4, REEP3, GTPBP3, R3HDM4, SKIDA1, TMEM184B, DDAH1, COLEC12, KIF1B, CCDC127, SLCO3A1, ENPP1, MCUR1, RNF19B, CELSR2, TRAJ31, MYL12B,
RAD51D, SHROOM3, MTMR7, TMEM120B, BMP2K, TMTC1, ERF, HOXA5, MAP3K1, NFATC3, GRIK4, CSK, ZFP92, TOP6BL, C2, COL8A2, SERTAD4, HEATR5A, SRSF7, LGALS8, SCN3A, BAIAP2, DENND6B, THEM6, CDC42BPA,
CDK5RAP1, PURA, VPS13C, SNX24, H2BW2, MXI1, P2RX5, NAB1, SORL1, STMND1, IRAK1, TSPAN4, KCND2, ZNF517, GFPT1, CDKL5, HDAC7, MAP3K20, TMX4, NCAM2, ERC2, TMEM229B, PRKACB, SYBU, CCNK,
PELI2, NIBAN2, BICC1, CCSAP, PELI3, ADAMTS3, ADAM23, BDH1, KMT5A, WDR37, CERS3, SMIM7, ZNF333, DNAH17, SDHAF2, SCAF4, ADRB1, ARRDC3, DEF8, OSBPL2, SMKR1, LHX6, TCF7, VPS9D1, MYCBP2
